# Artery - Tibial Male 30-39

Organism: Homo sapiens
Source: Enrichr library GTEx Tissues V8 2023
Set type: genes expressed above or below average in a tissue or tissue sample
Resource: https://gtexportal.org/home/

Up-regulated or higher (100):
COL14A1, ROR1, BCAM, ITPR1, RASL12, GJA4, PPP1R14A, NTF3, MAP7D3, ADIRF, TMEM181, TNC, RRAS, PDK3, FHL5, KCNA5, PRKG1, GADD45G, PACSIN2, CRTC3, MCAM, CNTN4, CSPG4, C12orf75, ZFHX3,
FRY, DACT3, RHOB, C1QTNF7, CDH6, LMOD1, SH3BGRL, CRLF1, LPP, NTRK3, IGFBP7, ARHGEF39, HEY2, CLIC4, HRCT1, PLEKHG3, TNS1, TGM2, PLS3, HOXC11, MYO1D, MUSTN1, SORBS2, JAK2, C11orf96,
ACTN4, KLHL26, JAG1, ALDH1B1, SELENOM, TBX18, P2RX1, AMIGO2, HTR1B, TBXA2R, SMIM10, ROCK1, TASP1, ITGA5, KCTD10, INHBA, SDK1, PRELP, MSRB3, DSTN, WTIP, FOXL1, SUSD5, COL18A1, RASSF3,
ADARB1, KCNAB1, FOXC1, RNF180, CPED1, TRABD2B, UBA2, HES4, PMEPA1, CSRP2, MYL9, TLN1, ESD, CHSY3, EFHD1, NOTCH3, ID2, FOXC2, RCAN2, TAGLN, ACTA2, NKD1, ATL3, SPOPL, AVPR1A
